# CD27 receptor binding

Organism: Canis lupus familiaris
Source: Gene Ontology annotations
Aspect: molecular function
Evidence codes: IEA electronic annotation

Binding to a CD27, a receptor found on the surface of T cells and some B cells and NK cells.

Genes annotated directly (2):
- SIVA1 (SIVA1 apoptosis inducing factor): enables, IEA
- A0A8I3MTT2: enables, IEA

Identifier: GO:0005175
Parent terms: is a tumor necrosis factor receptor superfamily binding
